Organism: Homo sapiens
Source: Enrichr library lncHUB lncRNA Co-Expression
Set type: genes whose expression correlates most with the named gene across public RNA-seq samples
Resource: https://amp.pharm.mssm.edu/lnchub/

Genes (100):
SOX10 NFAT5 SPDYE1 WDFY1 USP34 BIRC6 ANKRD36B CEP350 ZBED6 CPLANE1 HELZ HMCN1 EBLN2 SETDB2 ETV5 FER ZNF236 ZFYVE16 ANKRD61 SPDYE5 ALMS1 SLC24A5 MYSM1 CEP170 TAS2R31
GPR52 ANKRD36C GDAP2 VPS13B MTX3 MCOLN3 CHD9 TAS2R46 EVI5 TMEM161B NR2C2 ZNF407 LYST FARP2 H2BC14 GANC TAS2R13 ZC3H13 PLXNC1 ST3GAL6 TYW5 BDP1 RO60 ZBTB37 ABL2
KMT2C ZNF449 DOCK7 ASAP1 POU5F2 GCNT7 ZNF780B TAS2R19 TAS2R50 ERCC6L2 RAD54L2 PRKD3 TAS2R43 INO80D ANKRD44 EPG5 HPS4 STX7 SDCBP MITF PAX3 SHPRH PTPRJ OCLM ZNF106
TAS2R20 ANKAR WDPCP HMBOX1 TRIB2 ATM SPRED1 RGPD8 AFG2A ZNF484 MON2 ZNF451 MYO5A ANKRD36 TAS2R30 MYEF2 VPS13C ZNF460 C11orf65 USP48 REV3L NKTR FMN1 DISC1 MBD5

Set: ETV5-AS1
